Organism: Homo sapiens
Source: miEAA, GO Annotations indirect mature

microRNAs (106):
hsa-miR-4641, hsa-miR-6885-5p, hsa-miR-4479, hsa-miR-3613-3p, hsa-miR-1908-5p, hsa-miR-383-3p, hsa-miR-302c-3p, hsa-miR-519d-3p, hsa-miR-1237-5p, hsa-miR-3685, hsa-miR-181a-5p, hsa-miR-3924, hsa-miR-302e, hsa-miR-30a-5p, hsa-miR-526b-3p, hsa-miR-6807-5p, hsa-miR-7109-5p, hsa-miR-625-5p, hsa-miR-181c-5p, hsa-miR-6506-5p, hsa-miR-7107-5p, hsa-miR-4438, hsa-miR-4755-5p, hsa-miR-1234-3p, hsa-miR-4731-5p,
hsa-miR-302f, hsa-miR-30b-5p, hsa-miR-6872-3p, hsa-miR-520d-3p, hsa-miR-1277-5p, hsa-miR-302b-3p, hsa-miR-663a, hsa-miR-337-3p, hsa-miR-192-5p, hsa-miR-6792-5p, hsa-miR-7151-3p, hsa-miR-196b-3p, hsa-miR-520c-3p, hsa-miR-6759-3p, hsa-miR-3916, hsa-miR-96-5p, hsa-miR-32-5p, hsa-miR-302d-3p, hsa-miR-5011-5p, hsa-miR-6504-3p, hsa-miR-520g-3p, hsa-miR-186-5p, hsa-miR-5006-3p, hsa-miR-769-3p, hsa-miR-8072,
hsa-miR-6787-5p, hsa-miR-92b-3p, hsa-miR-520a-3p, hsa-miR-4697-5p, hsa-miR-619-5p, hsa-miR-6892-3p, hsa-miR-380-3p, hsa-miR-328-5p, hsa-miR-30e-5p, hsa-miR-384, hsa-miR-372-3p, hsa-miR-6736-5p, hsa-miR-5589-5p, hsa-miR-20a-5p, hsa-miR-6083, hsa-miR-642a-5p, hsa-miR-4476, hsa-miR-1278, hsa-miR-3163, hsa-miR-4488, hsa-miR-10a-5p, hsa-miR-302a-3p, hsa-miR-5089-5p, hsa-miR-93-5p, hsa-miR-17-5p,
hsa-miR-520e-3p, hsa-miR-1262, hsa-miR-6876-5p, hsa-miR-20b-5p, hsa-miR-30c-5p, hsa-miR-190a-3p, hsa-miR-520h, hsa-miR-3195, hsa-miR-512-3p, hsa-miR-129-5p, hsa-miR-181b-5p, hsa-miR-6516-3p, hsa-miR-625-3p, hsa-miR-6885-3p, hsa-miR-410-3p, hsa-miR-202-5p, hsa-miR-520b-3p, hsa-miR-92a-3p, hsa-miR-4668-5p, hsa-miR-181d-5p, hsa-miR-2276-5p, hsa-miR-6795-5p, hsa-miR-570-3p, hsa-miR-3960, hsa-miR-373-3p,
hsa-miR-106a-5p, hsa-miR-6887-5p, hsa-miR-106b-5p, hsa-miR-4317, hsa-miR-4701-3p, hsa-miR-30d-5p

microRNA set: carbohydrate homeostasis (GO:0033500)
